# retrograde axonal transport

Organism: Bos taurus
Source: Gene Ontology annotations
Aspect: biological process
Evidence codes: IBA biological aspect of ancestor; IEA electronic annotation; ISS sequence or structural similarity

The directed movement of organelles or molecules along microtubules from the cell periphery toward the cell body in nerve cell axons.

Genes annotated directly (4):
- DYNC1H1 (dynein cytoplasmic 1 heavy chain 1): involved in, IBA
- MGARP (mitochondria localized glutamic acid rich protein): involved in, ISS
- NEFL (neurofilament light chain): involved in, ISS; IEA
- TMEM108 (transmembrane protein 108): involved in, ISS; IBA; IEA

Further genes annotated to more specific terms (4):
- KIF1C (kinesin family member 1C)
- DLG2 (discs large MAGUK scaffold protein 2)
- MAP1A (microtubule associated protein 1A)
- ACTR10 (actin related protein 10)

Identifier: GO:0008090
Synonyms: retrograde axon cargo transport
Parent terms: is a axonal transport
Child terms with annotated genes: retrograde axonal transport of mitochondrion (1); retrograde axonal protein transport (2); retrograde neuronal dense core vesicle transport (1)
